GO term: male meiosis I
Species: Homo sapiens
Database: Gene Ontology annotations
Description: A cell cycle process comprising the steps by which a cell progresses through male meiosis I, the first meiotic division in the male germline.
Identifier: GO:0007141
Synonyms: male meiosis I nuclear division
Parent terms: is a meiosis I; is a male meiotic nuclear division
Aspect: biological process
Evidence codes: IBA biological aspect of ancestor; IEA electronic annotation; ISS sequence or structural similarity; NAS non-traceable author statement; TAS traceable author statement

Genes annotated directly (8):
- BRCA2 (BRCA2 DNA repair associated): involved in, IEA
- CCNA1 (cyclin A1): involved in, TAS PMID:9843212
- ING2 (inhibitor of growth family member 2): involved in, IEA; ISS PMID:21124965
- MEIOB (meiosis specific with OB-fold): involved in, IEA
- MEIOC (meiosis specific with coiled-coil domain): involved in, IBA; IEA
- RPL10L (ribosomal protein L10 like): involved in, ISS; IBA
- SLC2A8 (solute carrier family 2 member 8): involved in, IEA
- SYCP3 (synaptonemal complex protein 3): involved in, NAS PMID:15218256

Genes annotated directly: involved in, ISS; IEA (9):
ZSCAN21 TDRD9 BRDT FOXJ3 DNMT3L BTBD18 HSF2BP SLC25A31 FOXJ2

Genes annotated directly: involved in, ISS (4):
DDX4, DMC1, MOV10L1, MYBL1
